GO term: chromosome, subtelomeric region
Species: Mus musculus
Database: Gene Ontology annotations
Description: A region of the chromosome, adjacent to the telomere (on the centromeric side) that contains repetitive DNA and sometimes genes. This region is usually heterochromatin.
Identifier: GO:0099115
Synonyms: subtelomere
Parent terms: is a chromosome, telomeric region
Aspect: cellular component
Evidence codes: IEA electronic annotation; ISO sequence orthology; ISS sequence or structural similarity

Genes annotated directly (2):
- Atrx (ATRX, chromatin remodeler): located in, IEA; ISO
- Sirt6 (sirtuin 6): located in, ISS; IEA
